Fanconi renotubular syndrome 2
Caenorhabditis elegans, Alliance of Genome Resources disease annotations

A Fanconi syndrome that has material basis in homozygous mutation in the SLC34A1 gene on chromosome 5q35.

Identifier: DOID:0080758
Synonyms: FRTS2
Parent terms: is a autosomal recessive disease; is a Fanconi syndrome
Evidence codes: IEA electronic annotation

Associated genes (1):
- ZK563.2 (Sodium-dependent phosphate transport protein 2B): implicated via orthology, IEA based on SLC34A1 (Hsa)
